# Circadian rhythm

Organism: Homo sapiens
Source: Enrichr library BioPlanet 2019
Set type: genes taking part in a curated pathway
Resource: https://tripod.nih.gov/bioplanet/

Genes (62):
- ATF2 (activating transcription factor 2)
- AVP (arginine vasopressin)
- BHLHE40 (basic helix-loop-helix family member e40)
- BHLHE41 (basic helix-loop-helix family member e41)
- BMAL1 (basic helix-loop-helix ARNT like 1)
- BMAL2 (basic helix-loop-helix ARNT like 2)
- BTRC (beta-transducin repeat containing E3 ubiquitin protein ligase)
- CARM1 (coactivator associated arginine methyltransferase 1)
- CHD9 (chromodomain helicase DNA binding protein 9)
- CLOCK (clock circadian regulator)
- CPT1A (carnitine palmitoyltransferase 1A)
- CREB1 (cAMP responsive element binding protein 1)
- CREBBP (CREB binding lysine acetyltransferase)
- CRY1 (cryptochrome circadian regulator 1)
- CRY2 (cryptochrome circadian regulator 2)
- CSNK1D (casein kinase 1 delta)
- CSNK1E (casein kinase 1 epsilon)
- CUL1 (cullin 1)
- DBP (D-box binding PAR bZIP transcription factor)
- ELOVL3 (ELOVL fatty acid elongase 3)
- EP300 (EP300 lysine acetyltransferase)
- F7 (coagulation factor VII)
- FBXL3 (F-box and leucine rich repeat protein 3)
- FBXW11 (F-box and WD repeat domain containing 11)
- HDAC3 (histone deacetylase 3)
- HELZ2 (helicase with zinc finger 2)
- HIF1A (hypoxia inducible factor 1 subunit alpha)
- MED1 (mediator complex subunit 1)
- MEF2C (myocyte enhancer factor 2C)
- MEF2D (myocyte enhancer factor 2D)
- NAMPT (nicotinamide phosphoribosyltransferase)
- NCOA1 (nuclear receptor coactivator 1)
- NCOA2 (nuclear receptor coactivator 2)
- NCOA3 (nuclear receptor coactivator 3)
- NCOA6 (nuclear receptor coactivator 6)
- NCOR1 (nuclear receptor corepressor 1)
- NOCT (nocturnin)
- NPAS2 (neuronal PAS domain protein 2)
- NR1D1 (nuclear receptor subfamily 1 group D member 1)
- NR3C1 (nuclear receptor subfamily 3 group C member 1)
- PER1 (period circadian regulator 1)
- PER2 (period circadian regulator 2)
- PER3 (period circadian regulator 3)
- PPARA (peroxisome proliferator activated receptor alpha)
- PPARGC1A (PPARG coactivator 1 alpha)
- RBX1 (ring-box 1)
- RORA (RAR related orphan receptor A)
- RORB (RAR related orphan receptor B)
- RORC (RAR related orphan receptor C)
- RPS27A (ribosomal protein S27a)
- RXRA (retinoid X receptor alpha)
- SERPINE1 (serpin family E member 1)
- SKP1 (S-phase kinase associated protein 1)
- SKP1P2 (SKP1 pseudogene 2)
- SMARCD3 (SWI/SNF related BAF chromatin remodeling complex subunit D3)
- SREBF1 (sterol regulatory element binding transcription factor 1)
- TBL1X (transducin beta like 1 X-linked)
- TBL1XR1 (TBL1X/Y related 1)
- TGS1 (trimethylguanosine synthase 1)
- UBA52 (ubiquitin A-52 residue ribosomal protein fusion product 1)
- UBB (ubiquitin B)
- UBC (ubiquitin C)
